Compounds and their targets, Probes & Drugs
Organism: Homo sapiens

ARGIFIN: CHIB (biochemical pActivity 5.19); CHIA (biochemical pActivity 5.35); CHIB1 (biochemical pActivity 7.77)
ALLOSAMIDIN: CHIB (biochemical pActivity 7.05); CTS1 (biochemical pActivity 6.21); CHIA (biochemical pActivity 7.4)
ARGADIN: CHIB (biochemical pActivity 7.98)
BISDIONIN C: CHIB1 (biochemical pActivity 6.7); CHIA (biochemical pActivity 4.7); CHIT1 (biochemical pActivity 5.08)
OATD-01: CHIT1 (inhibitor; biochemical pActivity 7.64; cellular pActivity 7.7); KCNH2 (biochemical pActivity 4.64); CHIA (inhibitor; biochemical pActivity 8.05; cellular pActivity 8.18)
PD074147: CHKA (biochemical pActivity 4.46); CHRM5 (biochemical pActivity 8.89)
EB-3D: CHKA (biochemical pActivity 6.0)
PD085841: CHKA (biochemical pActivity 6.96); CHKB (biochemical pActivity 4.66)
ICL-CCIC-0019: CHKA (cellular pActivity 5.89)
RSM-932A CATION: CHKA (inhibitor; biochemical pActivity 5.71; drug target); PF3D7_1401800 (biochemical pActivity 5.76)
[11C]butylthio-TZTP: CHRM1 (agonist)
NGX267: CHRM1 (agonist)
ITAMELINE: CHRM1 (agonist)
VU0486846: CHRM1 (agonist, allosteric modulator; biochemical pActivity 6.51)
TAZOMELINE: CHRM1 (agonist; biochemical pActivity 8.25)
VU0029767: CHRM1 (allosteric modulator)
VU0090157: CHRM1 (allosteric modulator)
T‐495: CHRM1 (allosteric modulator)
VU0467319: CHRM1 (allosteric modulator)
MIPS1780: CHRM1 (allosteric modulator)
BQCA: CHRM1 (allosteric modulator; biochemical pActivity 4.4)
ML169: CHRM1 (allosteric modulator; biochemical pActivity 5.9; cellular pActivity 5.86)
benzoquinazolinone 12: CHRM1 (allosteric modulator; biochemical pActivity 6.6)
T532: CHRM1 (allosteric modulator; biochemical pActivity 8.05)
T440: CHRM1 (allosteric modulator; biochemical pActivity 8.2)
PD124518: CHRM1 (antagonist)
CLIDINIUM: CHRM1 (antagonist)
BODIPY-pirenzepine: CHRM1 (antagonist; biochemical pActivity 7.0)
CYCRIMINE: CHRM1 (antagonist; drug target)
(S)-Edelfosine: CHRM1 (biochemical pActivity 4.7); IMPA1 (biochemical pActivity 6.8)
DMPO: CHRM1 (biochemical pActivity 4.95); TSHR (biochemical pActivity 5.7); BLM (biochemical pActivity 8.49)
(S)-MAP4 hydrochloride: CHRM1 (biochemical pActivity 5.0); NFO (biochemical pActivity 6.65)
PD070331: CHRM1 (biochemical pActivity 5.2); LEF (biochemical pActivity 4.7); CYP2D6 (biochemical pActivity 4.4)
VU0453595: CHRM1 (biochemical pActivity 5.58; cellular pActivity 5.72)
PD196830: CHRM1 (biochemical pActivity 5.65); CYP3A4 (biochemical pActivity 4.5); CYP1A2 (biochemical pActivity 5.5)
PD127929: CHRM1 (biochemical pActivity 5.86)
Thiodesalkylgidazepam: CHRM1 (biochemical pActivity 6.02)
VU0364572 (TFA): CHRM1 (biochemical pActivity 6.05; cellular pActivity 5.89)
PD132404: CHRM1 (biochemical pActivity 6.08); CYP1A2 (biochemical pActivity 4.9)
SDZ-210-086: CHRM1 (biochemical pActivity 6.17)
